larval olfactory receptor neuron Or59a
Drosophila melanogaster, Alliance of Genome Resources curated wild-type expression

Larval olfactory receptor neuron (ORN) that expresses Or59a and outputs to larval uniglomerular projection neuron 59a in glomerulus 59a.

Identifier: FBbt:00100432
Synonyms: larval odorant receptor neuron Or59a; larval olfactory sensory neuron Or59a; larval ORN Or59a; larval OSN Or59a; ORN (Or59a); OSN (Or59a)
Parent terms: is a olfactory receptor neuron of dorsal organ

Genes expressed here (1):
- Or59a (Odorant receptor 59a): (larval stage, in situ reporter) PMID:19502424
